# negative regulation of ERBB signaling pathway (GO:1901185)

Organism: Caenorhabditis elegans
Source: WormEnrichr library GO Biological Process AutoRIF Predicted zscore
Set type: genes predicted for the term from their co-expression with genes already linked to it

Genes (200):
adr-1, afd-1, ags-3, ain-2, alg-2, asd-1, atf-6, atg-2, attf-2, atz-1, bath-9, baz-2, bet-1, bet-2, C05D9.7, C06A6.2, C06B8.7, C06E1.1, C09E7.4, C16H3.3, C34F6.9, C35E7.5, C39B5.2, C52B9.8, C56E6.2,
cam-1, capg-1, cbp-1, cdc-14, cdc-25.2, cdh-4, cdl-1, cec-1, cec-8, ced-11, ceh-20, ceh-38, ceh-58, ceh-86, cfz-2, chd-1, chd-3, chd-7, chdp-1, cht-1, citk-1, cls-3, cnt-2, coh-1, csk-1,
cst-1, cyd-1, daf-1, dcp-66, die-1, din-1, dip-2, dpy-21, dpy-22, dpy-26, dpy-27, dsh-1, ebax-1, EEED8.15, egl-27, ekl-4, elof-1, elt-1, emb-5, epc-1, epg-7, epn-1, exc-4, eya-1, F09C8.2,
F13C5.2, F31A3.5, F33E2.5, F44F1.6, F46H5.4, F48F7.6, F52D10.2, F52G3.1, F53B3.5, F53H1.4, F54D5.5, F57G12.1, F59C12.3, fbxc-51, flcn-1, fox-1, gei-4, gldi-4, grdn-1, hcp-6, hel-1, hil-3, his-24, his-72, hlh-2,
hmg-1.1, hmg-1.2, hmg-11, hmp-1, hmr-1, hpk-1, hrpa-1, hrpr-1, htz-1, igcm-3, inx-2, inx-3, irx-1, jmjd-2, K04B12.2, K10C3.4, kal-1, ldb-1, let-19, let-418, let-502, let-526, let-607, lgl-1, lin-66,
lsy-12, lsy-2, lsy-22, mab-20, mbk-2, mec-8, mel-11, mig-2, mig-38, mix-1, mnp-1, nfyb-1, nova-1, nra-3, nrd-1, nrde-3, nsy-1, pbrm-1, pha-4, pix-1, pkn-1, pola-1, pqn-21, pqn-39, pqn-41,
pqn-80, puf-9, pxd-1, R02D5.1, R04E5.8, R11G1.7, rbr-2, sax-3, sdc-1, sdn-1, set-16, sex-1, skr-21, sop-2, sor-1, spat-3, sto-1, swan-2, swsn-1, swsn-3, swsn-4, swsn-7, syd-2, sys-1, T09B4.5,
T22B7.4, T23C6.4, T23F11.4, T24B8.3, T26C12.3, T28F4.1, taf-3, tam-1, ten-1, top-1, top-2, tres-1, ubc-3, unc-84, W05H9.2, wnk-1, wrm-1, xnp-1, xpo-1, Y42H9AR.4, Y49A10A.2, Y82E9BR.17, zfp-1, ZK1053.4, ZK484.3
